Gene set: Receptors, Tumor Necrosis Factor
Species: Homo sapiens
Database: Harmonizome dataset dbGAP Gene-Trait Associations
Description: disease cluster belonging to disease group cardiovascular (Genetic Association Database)
Set type: trait
Association: gene-trait associations curated from genetic association studies
Measurement: genetic association by data aggregation from genome-wide association and other genetic association studies

Genes (9):
PLAC9, PCDH10, RBL2, TRRAP, PRKN, AGMO, NMUR2, CTIF, CYFIP2
